microRNA set: SLC24A2
Species: Homo sapiens
Database: miEAA, NPInter mature

microRNAs (20):
hsa-miR-106a-3p, hsa-miR-106b-3p, hsa-miR-1257, hsa-miR-142-3p, hsa-miR-17-3p, hsa-miR-20a-3p, hsa-miR-20b-3p, hsa-miR-361-3p, hsa-miR-369-3p, hsa-miR-374a-3p, hsa-miR-374b-3p, hsa-miR-377-3p, hsa-miR-410-3p, hsa-miR-519d-3p, hsa-miR-526b-3p, hsa-miR-542-3p, hsa-miR-5590-3p, hsa-miR-573, hsa-miR-873-5p, hsa-miR-93-3p
